# T-helper 2 cell differentiation

Organism: Bos taurus
Source: Gene Ontology annotations
Aspect: biological process
Evidence codes: IEA electronic annotation; ISS sequence or structural similarity

The process in which a relatively unspecialized T cell acquires specialized features of a T-helper 2 (Th2) cell. A Th2 cell is a CD4-positive, alpha-beta T cell that has the phenotype GATA-3-positive and produces interleukin-4.

Genes annotated directly (3):
- MYB (MYB proto-oncogene, transcription factor): involved in, IEA
- KMT2A (lysine methyltransferase 2A): involved in, IEA
- BATF (basic leucine zipper ATF-like transcription factor): involved in, ISS

Identifier: GO:0045064
Parent terms: is a alpha-beta T cell activation involved in immune response; is a T cell differentiation involved in immune response; is a T-helper cell differentiation; part of type 2 immune response
